# bir-1

Organism: Caenorhabditis elegans
Source: WormEnrichr library PPI Hubs BioGRID 2018
Set type: interaction partners of the named gene

Genes (22):
- air-2 (Aurora/IPL1-related protein kinase 2)
- bra-2 (MYND-type domain-containing protein)
- C16A11.2 (CCDC93 N-terminal domain-containing protein;DUF4200 domain-containing protein)
- csc-1 (Chromosome segregation and cytokinesis defective protein 1)
- csn-5 (COP9 signalosome complex subunit 5)
- eif-1.A (Eukaryotic translation initiation factor 4C)
- eif-2Balpha (Translation initiation factor eIF2B subunit alpha)
- etfb-1 (Electron transfer flavoprotein subunit beta)
- F43C11.7 (RING-type domain-containing protein)
- gsy-1 (Glycogen)
- icp-1 (Inner centromere protein ARK-binding domain-containing protein)
- nhr-10 (Nuclear hormone receptor family member nhr-10)
- nhr-111 (Nuclear hormone receptor family member nhr-111)
- nhr-66 (Nuclear hormone receptor family member nhr-66)
- R12B2.2 (Golgin-45)
- rnf-145 (RING finger protein 145 homolog)
- rps-23 (Small ribosomal subunit protein uS12)
- sel-11 (E3 ubiquitin-protein ligase hrd-1)
- siah-1 (E3 ubiquitin-protein ligase siah-1)
- spk-1 (Serine/threonine-protein kinase spk-1)
- vab-23 (C4H2-type domain-containing protein)
- ZK1240.2 (RING-type domain-containing protein)
